Pluripotent cells, Epiblast stem cells
Mus musculus, singleCellBase

Papers: A single cell transcriptional portrait of embryoid body differentiation and comparison to progenitors of the developing embryo
Tissue: Epiblast stem cells

Markers, PMID 30118958 (7):
- Zfp42 (zinc finger protein 42)
- Nanog (Nanog homeobox)
- Pou5f1 (POU domain, class 5, transcription factor 1)
- Esrrb (estrogen related receptor, beta)
- Dppa3 (developmental pluripotency-associated 3)
- Cbx7 (chromobox 7)
- Tcf15 (transcription factor 15)
